Organism: Danio rerio
Source: Alliance of Genome Resources disease annotations
Evidence codes: IEA electronic annotation

Associated genes (1):
- fbxo31 (F-box protein 31): implicated via orthology, IEA based on FBXO31 (Hsa)

Disease: autosomal recessive intellectual developmental disorder 45
An autosomal recessive intellectual developmental disorder that has material basis in homozygous mutation in the FBXO31 gene on chromosome 16q24.
Identifier: DOID:0081209
Synonyms: FBXO31-RELATED CONDITION; INTELLECTUAL DISABILITY, AUTOSOMAL RECESSIVE 45; mental retardation, autosomal recessive 45; MRT45
Parent terms: is a autosomal recessive intellectual developmental disorder
